# mitochondrial coenzyme A transmembrane transport

Organism: Xenopus laevis
Source: Gene Ontology annotations
Aspect: biological process
Evidence codes: ISS sequence or structural similarity

The process in which coenzyme A is transported across a mitochondrial membrane, into or out of the mitochondrion.

Genes annotated directly (1):
- slc25a42.S (solute carrier family 25 member 42 S homeolog): acts upstream of or within, ISS

Identifier: GO:1990559
Parent terms: is a coenzyme A transmembrane transport
